Organism: Homo sapiens
Source: Human Phenotype Ontology gene annotations

Genes with this phenotype in their diseases (4):
- SETBP1 (SET binding protein 1): Schinzel-Giedion syndrome (ORPHA:798, occasional)
- NDE1 (nudE neurodevelopment protein 1): Hydranencephaly (ORPHA:2177, very frequent)
- PRG4 (proteoglycan 4): Camptodactyly-arthropathy-coxa-vara-pericarditis syndrome (ORPHA:2848, very rare)
- SARDH (sarcosine dehydrogenase): Sarcosinemia (ORPHA:3129, occasional)

Phenotype: Infantile sensorineural hearing impairment
A form of sensorineural hearing impairment with infantile onset.
Identifier: HP:0008610
Synonyms: Infantile sensorineural hearing loss
Parent terms: is a Childhood onset sensorineural hearing impairment
